Organism: Caenorhabditis elegans
Source: WormBase anatomy annotations

Genes expressed here (129):
- asna-1 (ATPase asna-1): WBPaper00029101
- eat-4 (Major facilitator superfamily (MFS) profile domain-containing protein;putative vesicular glutamate transporter eat-4): WBPaper00044482; WBPaper00060815
- srz-4 (Serpentine Receptor, class Z): WBPaper00053510 | enriched, WBPaper00061340; WBPaper00065841
- jbts-14 (Transmembrane protein 237 homolog): WBPaper00024994 | enriched, WBPaper00061340
- ncx-7 (Putative sodium/calcium exchanger 7): WBPaper00043925
- ntr-1 (G-protein coupled receptors family 1 profile domain-containing protein;Nematocin receptor 1): WBPaper00041684
- tmc-1 (Transmembrane channel-like protein 1): WBPaper00041946
- nphp-1 (Nephrocystin-1-like protein): WBPaper00024994; WBPaper00025076 | enriched, WBPaper00061340
- srz-32 (Serpentine Receptor, class Z): WBPaper00053510; WBPaper00054218
- cam-1 (Tyrosine-protein kinase receptor cam-1): WBPaper00003851
- dyf-2 (WD repeat-containing protein dyf-2): WBPaper00028470
- sro-1 (G-protein coupled receptors family 1 profile domain-containing protein): WBPaper00002314; WBPaper00060815
- srh-234 (Serpentine Receptor, class H): WBPaper00045953; WBPaper00049921
- gpa-1 (Guanine nucleotide-binding protein alpha-1 subunit): WBPaper00003465; WBPaper00060815 | enriched, WBPaper00061340
- flp-21 (GLGPRPLRF-amide): WBPaper00006174; WBPaper00024197; WBPaper00050713
- sri-61 (Serpentine Receptor, class H): WBPaper00054218
- mks-5 (Protein fantom): WBPaper00039789 | enriched, WBPaper00061340; WBPaper00065841
- ocr-1 (ANK_REP_REGION domain-containing protein;Ion transport domain-containing protein): WBPaper00005350
- tbb-4 (Tubulin beta-4 chain): WBPaper00036195
- gpa-3 (Guanine nucleotide-binding protein alpha-3 subunit): WBPaper00002707; WBPaper00060815 | enriched, WBPaper00061340
- nlp-7 (Neuropeptide-like protein 7): WBPaper00004975; WBPaper00024671 | enriched, WBPaper00061340
- hlh-3 (Helix-loop-helix protein 3): WBPaper00049921
- ver-2 (pseudo): WBPaper00005430
- ncx-6 (Putative sodium/calcium exchanger 6): WBPaper00043925
- srh-25 (Serpentine Receptor, class H): WBPaper00045214 | enriched, WBPaper00065841
- glp-1 (glp-1/Notch intracellular domain): WBPaper00041920
- dyf-3 (Clusterin-associated protein 1 homolog): WBPaper00024960 | enriched, WBPaper00061340
- nhr-79 (Nuclear hormone receptor family member nhr-79;Nuclear receptor domain-containing protein): WBPaper00003754
- hlh-4 (Helix-loop-helix protein 4): WBPaper00049921; WBPaper00054218 | enriched, WBPaper00061340; WBPaper00065841
- inx-18 (Innexin): WBPaper00034741
- lite-1 (High-energy light unresponsive protein 1): WBPaper00046411
- sri-50 (Serpentine Receptor, class H): WBPaper00053510; WBPaper00054218
- ser-6 (G-protein coupled receptors family 1 profile domain-containing protein): WBPaper00040457
- dkf-1 (Serine/threonine-protein kinase dkf-1): WBPaper00027322
- daf-41 (Co-chaperone protein daf-41): WBPaper00046600
- nssp-62 (Neuropeptide-Like Protein): WBPaper00035424 | enriched, WBPaper00061340
- myrf-1 (Myelin regulatory factor homolog 1, N-terminal): WBPaper00040293
- gpa-5 (Guanine nucleotide-binding protein alpha-5 subunit): WBPaper00024365
- flp-4 (FMRF-Like Peptide): WBPaper00024197 | enriched, WBPaper00061340
- npr-11 (Putative neuropeptide Y receptor 11): WBPaper00059878
- sri-28 (Serpentine Receptor, class H): WBPaper00053510 | enriched, WBPaper00061340
- kvs-1 (BTB domain-containing protein): WBPaper00005801
- egl-44 (TEA domain-containing protein;Transcription enhancer factor-like protein egl-44): WBPaper00055360
- srb-6 (Serpentine receptor class beta-6): WBPaper00002314; WBPaper00004727; WBPaper00060815
- srz-24 (Serpentine Receptor, class Z): WBPaper00053510; WBPaper00054218 | enriched, WBPaper00061340; WBPaper00065841
- gpc-1 (Guanine nucleotide-binding protein subunit gamma): WBPaper00005150
- npr-10 (G-protein coupled receptors family 1 profile domain-containing protein): WBPaper00061871
- tub-1 (Tubby protein homolog 1): WBPaper00026699
- gpa-11 (Guanine nucleotide-binding protein alpha-11 subunit): WBPaper00003465 | enriched, WBPaper00065841
- rgs-3 (RGS domain-containing protein;Regulator of G-protein signaling rgs-3): WBPaper00028963 | enriched, WBPaper00061340
- srx-1 (7TM GPCR serpentine receptor class x (Srx) domain-containing protein): WBPaper00053510 | enriched, WBPaper00061340; WBPaper00065841
- srz-61 (Serpentine Receptor, class Z): WBPaper00054218
- gcy-21 (Receptor-type guanylate cyclase gcy-21): WBPaper00027174
- srx-44 (7TM GPCR serpentine receptor class x (Srx) domain-containing protein): WBPaper00050476; WBPaper00053510 | enriched, WBPaper00065841
- nlp-8 (SFDRMGGTEFGLM): WBPaper00004975
- pnc-1 (nicotinamidase): WBPaper00045161
- srz-103 (Serpentine Receptor, class Z): WBPaper00053510; WBPaper00060815 | enriched, WBPaper00061340
- EGAP5.1 (Neuropeptide-Like Protein): WBPaper00035424 | enriched, WBPaper00061340; WBPaper00065841
- ncs-1 (Neuronal calcium sensor 1): WBPaper00050713
- nlp-10 (Neuropeptide-Like Protein): WBPaper00004975
- gpa-15 (Guanine nucleotide-binding protein alpha-15 subunit): WBPaper00003465
- cnx-1 (Calnexin): WBPaper00026928
- svh-1 (Serine protease svh-1): WBPaper00040839
- lin-41 (Protein lin-41): WBPaper00061922
- arr-1 (Beta-arrestin arr-1): WBPaper00025173
- tax-6 (Serine/threonine-protein phosphatase 2B catalytic subunit): WBPaper00005148
- sri-51 (Serpentine Receptor, class I): WBPaper00024971
- kqt-3 (Potassium voltage-gated channel subfamily KQT member 1): WBPaper00025059 | enriched, WBPaper00061340
- exc-7 (RRM domain-containing protein): WBPaper00058767
- ttx-7 (Inositol monophosphatase ttx-7): WBPaper00028886
- pkc-2 (Protein kinase C;Protein kinase C-like 2): WBPaper00051513
- gpa-6 (Guanine nucleotide-binding protein alpha-6 subunit): WBPaper00024365
- osm-6 (Intraflagellar transport protein 52 C-terminal domain-containing protein): WBPaper00002980 | enriched, WBPaper00061340
- gtr-1 (G_PROTEIN_RECEP_F1_2 domain-containing protein): WBPaper00042213
- peli-1 (Protein pellino): WBPaper00040183
- maph-9 (Protein maph-9): WBPaper00024994 | enriched, WBPaper00061340; WBPaper00065841
- srh-127 (Serpentine Receptor, class H): WBPaper00053510; WBPaper00060815
- unc-9 (Innexin;Innexin unc-9): WBPaper00034741
- sgk-1 (Serine/threonine-protein kinase sgk-1): WBPaper00013413
- ocr-2 (Ion transport domain-containing protein): WBPaper00005350; WBPaper00024918; WBPaper00060815 | enriched, WBPaper00061340; WBPaper00065841
- sra-39 (Serpentine receptor class alpha-39): WBPaper00024667
- daf-8 (Smad protein daf-8): WBPaper00035610
- srh-132 (Serpentine Receptor, class H): WBPaper00024971
- R102.2 (DUF4440 domain-containing protein): WBPaper00024994 | enriched, WBPaper00061340
- skn-1 (BZIP domain-containing protein;Protein skinhead-1): WBPaper00061112
- che-3 (Cytoplasmic dynein 2 heavy chain 1): WBPaper00004136 | enriched, WBPaper00061340; WBPaper00065841
- srh-3 (Serpentine Receptor, class H): WBPaper00054218 | enriched, WBPaper00061340
- unc-103 (Cyclic nucleotide-binding domain-containing protein;Potassium voltage-gated channel unc-103): WBPaper00005799
- hlh-2 (Helix-loop-helix protein hlh-2): WBPaper00002826; WBPaper00049921; WBPaper00054218 | enriched, WBPaper00065841
- sri-45 (Serpentine Receptor, class I): WBPaper00053510; WBPaper00054218 | enriched, WBPaper00061340
- srsx-37 (G-protein coupled receptors family 1 profile domain-containing protein): WBPaper00045214; WBPaper00053510
- selt-1.1 (Thioredoxin reductase-like selenoprotein T homolog selt-1.1): WBPaper00051003
- osm-9 (Ion transport domain-containing protein): WBPaper00002930; WBPaper00060815
- ift-81 (Intraflagellar transport protein 81 homolog): WBPaper00030726 | enriched, WBPaper00061340
- lin-4 (ncRNA): WBPaper00041184
- mir-234 (ncRNA): WBPaper00056892
- msi-1 (RNA-binding protein Musashi homolog 1): WBPaper00045009
- kqt-2 (Ion transport domain-containing protein): WBPaper00056217
- ins-16 (INSulin related): WBPaper00058800
- ntr-2 (Nematocin receptor 2): WBPaper00041683; WBPaper00041684
- srz-66 (Serpentine Receptor, class Z): WBPaper00053510; WBPaper00054218 | enriched, WBPaper00061340
- ceh-32 (Homeobox protein ceh-32): WBPaper00004825; WBPaper00060123
- srh-220 (Serpentine Receptor, class H): WBPaper00049968; WBPaper00050713 | uncertain, WBPaper00005281
- str-217 (G-protein coupled receptor str-217): WBPaper00055312
- qui-1 (Protein qui-1): WBPaper00006481; WBPaper00062520
- C33A12.4 (TFIP11): WBPaper00024994 | enriched, WBPaper00061340; WBPaper00065841
- inx-19 (Innexin-19): WBPaper00029404; WBPaper00041675
- mapk-15 (Mitogen-activated protein kinase 15): WBPaper00051560; WBPaper00053550
- tyra-3 (G-protein coupled receptors family 1 profile domain-containing protein): WBPaper00038234
- odr-4 (Odorant response abnormal protein 4): WBPaper00003063; WBPaper00044965 | enriched, WBPaper00061340
- nmur-1 (G-protein coupled receptors family 1 profile domain-containing protein): WBPaper00059641
- daf-11 (Receptor-type guanylate cyclase daf-11;guanylate cyclase): WBPaper00059441
- ttx-3 (LIM/homeobox protein ttx-3): WBPaper00004727
- egl-43 (Zinc finger protein egl-43): WBPaper00003422
- srz-28 (pseudo): uncertain, WBPaper00053510
- arrd-17 (Arrestin domain-containing protein 17): WBPaper00040739
- hlh-10 (Helix-loop-helix protein 10): WBPaper00049921 | enriched, WBPaper00061340
- syg-1 (Ig-like domain-containing protein;Synaptogenesis protein syg-1): WBPaper00033047
- arrd-4 (Arrestin C-terminal-like domain-containing protein): WBPaper00060815; WBPaper00024994
- sre-1 (Serpentine receptor class epsilon-1): WBPaper00002314; WBPaper00004727; WBPaper00050713 | enriched, WBPaper00061340; WBPaper00065841
- ops-1 (G-protein coupled receptors family 1 profile domain-containing protein): WBPaper00050780
- gcy-28 (Receptor-type guanylate cyclase gcy-28): uncertain, WBPaper00064187
- K07C11.10 (BBSome-interacting protein 1): WBPaper00024994 | enriched, WBPaper00061340
- dyf-11 (TRAF3-interacting protein 1): WBPaper00024994 | enriched, WBPaper00065841
- odr-8 (Ufm1-specific protease): WBPaper00044965
- srh-74 (Serpentine Receptor, class H): WBPaper00053510; WBPaper00054218 | enriched, WBPaper00065841
- cog-1 (Homeobox domain-containing protein): WBPaper00005610; WBPaper00060123
- osm-3 (Osmotic avoidance abnormal protein 3): WBPaper00002154 | enriched, WBPaper00061340
- lin-11 (Protein lin-11): WBPaper00003025; WBPaper00004906; WBPaper00050810; 2 more

Genes expressed here: WBPaper00024994 (4):
cank-26, nphp-4, clc-6, Y55D5A.1

Genes expressed here: WBPaper00045214 (6):
srh-68 sru-4 srh-281 srz-6 srh-139 srz-1

Genes expressed here: WBPaper00053510 (31):
sre-44 sra-35 srz-16 srd-32 srh-79 sri-26 srz-102 srh-218 sre-27 srh-270 srw-138 srm-4 srxa-14 sri-12 sri-62 srv-12 srh-5 srh-266 sri-9 str-90 srv-3 srn-1 srh-4 sre-43 str-178
sru-17 srg-25 srz-56 sra-13 sre-21 srh-211

Genes expressed here: WBPaper00053510 | enriched, WBPaper00065841 (9):
- sra-14 (G protein-coupled receptor)
- srh-130 (Serpentine Receptor, class H)
- srh-193 (Serpentine Receptor, class H)
- srh-199 (Serpentine Receptor, class H)
- srh-279 (Serpentine Receptor, class H)
- srt-65 (Serpentine Receptor, class T)
- srv-4 (Serpentine Receptor, class T;Serpentine receptor class gamma)
- srz-104 (Serpentine Receptor, class Z)
- srz-99 (Serpentine Receptor, class Z)

Genes expressed here: WBPaper00060123 (15):
- ceh-39 (Homeobox protein ceh-39)
- ceh-74 (Homeobox domain-containing protein)
- ceh-30 (Homeobox protein ceh-30)
- ceh-44 (Homeobox protein cut-like ceh-44)
- ceh-100 (Homeobox domain-containing protein)
- ceh-58 (Homeobox domain-containing protein)
- ceh-82 (Homeobox domain-containing protein)
- ceh-23 (Homeobox protein ceh-23)
- ceh-41 (Homeobox domain-containing protein)
- ceh-93 (Homeobox domain-containing protein)
- ceh-88 (Homeobox domain-containing protein)
- ceh-38 (Homeobox protein ceh-38;One cut domain family member)
- ceh-21 (Homeobox protein ceh-21)
- ceh-48 (One cut domain family member)
- ceh-89 (Homeodomain-only protein)

Genes expressed here: enriched, WBPaper00061340 (203):
aqp-12, arl-13, arl-3, arrd-6, bbs-2, bbs-4, bbs-5, bug-1, C01H6.3, C03C10.5, C16D9.8, C16D9.9, C17E4.1, C17E4.19, C18D4.6, C23G10.10, C26G2.2, C30H6.12, C34E11.2, C35E7.11, ccep-290, ceh-90, ceph-41, cey-4, cfap-20,
che-13, chil-14, cua-1, cyp-33C8, D1054.18, daf-38, deg-1, del-2, del-3, dhhc-11, dma-1, dmd-5, dmsr-9, dyf-1, dyf-13, dyf-19, dyf-6, dylt-2, E02A10.3, egl-21, eri-6, F01E11.3, F08C6.5, F09E10.5, F09G2.8,
F15G9.1, F20G2.6, F21F8.5, F36A4.1, F40F8.5, F42H11.1, F47G4.5, F48E3.9, F53B1.3, F53G12.4, F54E12.2, F55A4.3, F56C4.1, F58A6.2, F58B4.2, F58B4.6, F58F6.6, F58H1.7, fbxb-19, fbxc-14, fbxc-20, fkh-8, flp-16, flp-34, glb-12,
glb-24, grd-12, gst-10, gst-39, gst-5, H35B03.1, hot-7, hsp-16.41, ida-1, ift-139, ift-20, ifta-2, igeg-2, ins-11, K02B12.2, K04F10.2, K08H10.10, K09E2.1, K11C4.2, lgc-20, lgc-48, M03F8.5, M117.4, melo-1, mks-1,
mks-2, mks-3, mks-6, mksr-1, mksr-2, nhr-140, nhr-186, nhr-187, nhr-198, nhr-277, nhr-286, nhr-51, nhr-52, nlp-46, nlp-78, nssp-22, nssp-46, nssp-58, nssp-65, oac-41, osm-12, osm-5, pghm-1, prhg-1, ptb-1,
R01H2.8, R05G6.1, R07E5.17, rab-28, rgs-2, rhgf-1, rpi-1, ser-7, shl-1, snet-1, sng-1, snt-6, snt-7, spe-44, sre-20, sre-30, sre-41, srg-48, srg-61, srh-119, srh-136, srh-159, srh-171, srh-184, srh-200,
srh-207, sri-32, sri-47, sri-48, sri-6, sri-7, sri-72, sri-74, srp-6, srr-4, srsx-34, srz-100, srz-20, srz-29, srz-37, srz-44, srz-60, srz-74, srz-91, srz-94, str-4, T02G5.3, T05G5.5, T09E11.10, tbc-8,
tctn-1, tmem-17, tmem-218, tmem-231, twk-14, W04A4.2, W09H1.1, W10G6.6, xbx-1, xbx-3, xbx-4, Y102A11A.2, Y102A11A.9, Y26D4A.17, Y26D4A.5, Y48C3A.5, Y53G8AM.4, Y55F3BL.6, ZC132.11, ZC132.3, ZC196.8, ZC196.9, ZC581.9, ZK1320.3, ZK418.10,
ZK682.7, ZK792.7, ZK813.5

Genes expressed here: enriched, WBPaper00061340; WBPaper00065841 (63):
- B0222.1 (CX domain-containing protein)
- bbs-8 (Tetratricopeptide repeat protein 8)
- bbs-9 (Protein pthb1 homolog)
- C01G12.7 (G_PROTEIN_RECEP_F1_2 domain-containing protein)
- C12D8.13 (G_PROTEIN_RECEP_F1_2 domain-containing protein;Serpentine receptor class gamma)
- C18H7.6 (Aa_trans domain-containing protein)
- C29F4.3 (G_PROTEIN_RECEP_F1_2 domain-containing protein)
- C31B8.1 (Serpentine Receptor, class H)
- C34B4.5 (G-protein coupled receptors family 1 profile domain-containing protein)
- C49A1.1 (uncharacterized protein)
- che-11 (WD_REPEATS_REGION domain-containing protein)
- clec-67 (C-type lectin domain-containing protein)
- daf-10 (Intraflagellar transport protein 122 homolog)
- F15A4.5 (uncharacterized protein)
- F36A4.2 (DUF870 domain-containing protein)
- F38B7.10 (CX domain-containing protein)
- F44G4.7 (uncharacterized protein)
- F49E12.8 (Protein phosphatase inhibitor 2)
- F54E2.9 (G-protein coupled receptors family 1 profile domain-containing protein)
- F57B1.1 (G-protein coupled receptors family 1 profile domain-containing protein)
- F59B10.2 (uncharacterized protein)
- flp-25 (FMRF-Like Peptide)
- H41C03.2 (Fungal lipase-type domain-containing protein)
- ift-74 (Intraflagellar transport protein 74 homolog)
- irld-30 (Receptor L-domain domain-containing protein)
- K04D7.6 (Serpentine receptor class gamma)
- lurp-2 (UPAR/Ly6 domain-containing protein)
- lurp-3 (DUF7622 domain-containing protein)
- lurp-4 (UPAR/Ly6 domain-containing protein)
- M163.5 (DUF4806 domain-containing protein)
- nhr-188 (Nuclear Hormone Receptor family)
- nhr-258 (Nuclear Hormone Receptor family)
- nlp-60 (Neuropeptide-Like Protein)
- nlp-61 (Neuropeptide-Like Protein)
- nlp-63 (Neuropeptide-Like Protein)
- nssp-49 (neuronal small secreted protein)
- nssp-63 (CC domain-containing protein;UPAR/Ly6 domain-containing protein)
- nssp-81 (neuronal small secreted protein)
- nssp-88 (Neuropeptide-Like Protein)
- R02F11.2 (CX domain-containing protein)
- R10F2.4 (RRP12-like protein)
- R11D1.7 (Seven TM Receptor)
- sdz-24 (OB domain-containing protein)
- srh-131 (Serpentine Receptor, class H)
- srh-146 (Serpentine Receptor, class H)
- srh-147 (Serpentine Receptor, class H)
- srh-276 (Serpentine Receptor, class H)
- sri-30 (Serpentine Receptor, class I)
- sri-31 (Serpentine Receptor, class I)
- sri-73 (Serpentine Receptor, class I)
- srlf-33 (SXP/RAL-2 family protein Ani s 5-like cation-binding domain-containing protein)
- srxa-15 (G-protein coupled receptors family 1 profile domain-containing protein;G_PROTEIN_RECEP_F1_2 domain-containing protein)
- srz-11 (Serpentine Receptor, class Z)
- srz-14 (Serpentine Receptor, class Z)
- srz-67 (Serpentine Receptor, class Z)
- str-131 (Serpentine receptor class r-10)
- T09B9.3 (glycerophosphodiester phosphodiesterase family protein)
- wdr-54 (WD repeat-containing protein 54 beta-propeller domain-containing protein)
- xbx-9 (XK-related protein)
- Y22D7AL.16 (C2H2-type domain-containing protein)
- Y38F1A.4 (G_PROTEIN_RECEP_F1_2 domain-containing protein)
- Y55H10A.2 (G-protein coupled receptors family 1 profile domain-containing protein)
- ZC13.2 (uncharacterized protein)

Genes expressed here: enriched, WBPaper00065841 (111):
bath-20, C02H6.3, C15C7.4, C18H7.12, C43D7.1, C54D10.13, cepr-104.1, ctsa-4.2, cwp-5, D1065.2, D1065.3, dgs-1, dmsr-13, F10D11.3, F13H10.9, F14D7.12, F14D7.6, F21C10.1, F25H9.9, F27C1.11, F36H9.1, F38B7.11, F39E9.8, F39E9.9, F47B10.3,
F49E12.7, F54E2.5, F56F11.1, F57B1.9, F58E2.11, fbxb-65, ins-14, ins-32, K02E2.1, K09D9.14, kreg-1, kvs-4, M04D8.7, nekl-1, nssp-25, nssp-86, oac-57, R02F11.11, rabr-4, spi-3, sra-5, srb-18, srd-18, sre-36, sre-40,
sre-42, srg-30, srh-112, srh-114, srh-125, srh-148, srh-150, srh-154, srh-155, srh-161, srh-162, srh-170, srh-187, srh-188, srh-202, srh-204, srh-221, srh-230, srh-60, srh-78, sri-38, sri-40, sri-43, srlf-14, sru-33,
srv-13, srv-15, srx-129, srx-73, srx-74, srx-75, srz-10, srz-105, srz-17, srz-22, srz-3, srz-30, srz-65, srz-68, srz-81, srz-92, str-109, str-111, str-230, str-84, T01C8.3, T05C12.8, T10G3.2, T27E7.3, tkr-2,
W02D7.5, W05F2.7, Y37A1B.7, Y51A2B.2, Y57A10B.6, Y57E12B.10, Y62H9A.1, Y9C2UA.1, ZC132.9, ZK697.1, ZK697.17

Further genes annotated to more specific terms (2):
- pam-1 (Puromycin-sensitive aminopeptidase)
- hda-4 (Histone deacetylase 4)

Structure: ADLL
Amphid neuron, prob. chemosensory
Identifier: WBbt:0003997
Parent terms: is a lateral ganglion left neuron; is a ADL; is a head neuron; is a embryonic cell; part of amphid left sensillum
Child terms with annotated genes: amphid process (5)
